Relations of Homo sapiens TPH2 in curated interaction databases, through Pathway Commons

TPH2 interacts with DNAJC12 (IntAct/BioGRID) [PMID 28514442, 33961781]; SYBU (IntAct/BioGRID) [PMID 28514442, 33961781]; TPH1 (BioGRID) [PMID 33961781]; YWHAE (IntAct) [PMID 17973628].